Organism: Mus musculus
Source: Enrichr library Allen Brain Atlas
Set type: genes expressed above or below the brain average in a brain structure
Resource: http://www.brain-map.org/

Up-regulated or higher (301):
Gpc3, Arhgap4, ZNF483, Mmachc, Zcchc12, Dlk1, Pudp, C17ORF80, Txnip, Zdbf2, Nt5c1b, Prps1l1, Mthfr, Tmem86a, Grb10, Pbx1, Eno4, Gsta3, Marcksl1, Proc, Rbbp6, Oprk1, Bpifa1, Arl10, Gbx1,
Fam53a, Arhgap27, Gnai2, Wdr6, LOC728392, Pdik1l, Clec4g, Mzf1, Metap1d, Maged1, Rgs10, Alppl2, Spink1, Peg10, Frmpd2, Pacrgl, Tacr3, Fgfr3, Pnoc, Mettl1, Tmem183a, Nipal4, Gtf3c5, Fabp1, Slc5a11,
Galntl6, Efna5, Mttp, Lhx6, Vav1, Rps15, Maged2, Ssh1, Prmt2, SERPINA1, Phospho2, Smpd2, Tmed4, Ddx39b, Pak3, Nnat, Cnr1, Cyp24a1, Mzt1, Fbxo10, Ccn4, Podxl2, Igbp1, N4bp1, Cpne2,
Gnl3l, Donson, Rpl3l, Mypn, B3gnt8, Idh2, Wsb1, Gnrh1, Sema4g, Nlrc5, Oxt, Tmem190, Fbxl4, Slc10a4, Asb4, Haus4, Ngfr, Tcerg1l, Pcdh17, Rps7, Gtf2h2, Resp18, Tex22, Cwc15, Cnn2,
Galr1, Exosc7, Ascl1, Itih3, Rps12, Sell, Tubg2, Blcap, Dner, Trpc5, Zfp263, Usp11, Cenph, Golga5, Tbc1d16, Peli1, Scg2, Cd200, Gad1, Esr1, Ap4m1, Slc32a1, Ar, Amacr, Thsd7b,
Get1, Cbx5, Sema3c, KIAA0895, Nts, Ring1, Ebf4, Ttll4, Fstl5, Mesd, Dync2h1, Kprp, Zfp57, Kmt5c, Mc4r, Fhl1, Rhbdd2, Calcr, Ly6h, Cacna2d2, Avp, Nrg4, Fxyd6, Scara5, Pgr,
Rbm4b, Zscan20, Tac2, Rftn1, Trim55, Iscu, Ngb, Ssbp4, Mpo, Fkbp6, Gad2, Cnot10, Il4i1, Ctss, Erp29, Rtl3, Col6a2, Txndc2, Magel2, Tfcp2, Pcdh8, Gpr101, Ttll3, Ece2, Tmem176a,
Coq8b, Tmem209, Ecel1, Pola1, Hap1, Tfap2e, Ndn, Stard3nl, P2rx1, Cyp26a1, Rfesd, Appbp2, Pla2g3, Acot8, Xpo1, Scarb2, Col2a1, S100pbp, Sdc2, Pdzrn4, Tpo, Colec11, Sdc4, Or9a2, Bicdl2,
Nme3, Cpa1, Cdkn2c, Derl2, Gnai3, Adamts18, Tm4sf20, Zfhx3, Parp8, Boll, Baiap3, Rxfp3, Vat1l, Txndc5, Ppm1m, Pex7, Cartpt, Ntrk1, Mpg, Gpx3, Hook2, Arl6, Tsn, C22ORF23, Mest,
Cadm1, Slc6a11, Spcs2, Dock6, Commd8, C5ORF42, Rnpc3, Eaf2, Vars1, Gabrg1, Ccdc180, Syde2, Arhgap36, Trh, Nrp2, Cabyr, Rps21, Kti12, Nr2f2, Cln3, C12ORF10, Or51a7, Ripk3, Aco1, P3h3,
Arvcf, Tcea1, Gpr22, Gpr62, Spata9, Cd8b1, Otp, Ifit1bl2, Trp53bp1, Aamp, Hsd17b13, Spint2, Apoa1, Cd99l2, Trp73, Epm2aip1, Lmo1, Epx, Ldoc1, Tbc1d10c, Ocm, Fgd6, Npy2r, Pdia6, Nenf,
Pcyox1, Prlr, Gal, Vat1, Slc25a24, Rab27b, Gpld1, Faim2, Lrrc36, Jmjd8, KIAA1024L, Chek1, Rcn1, Gabrq, Cebpe, Hoxa10, Heatr1, Hesx1, Grik1, Aldoc, Tmem161b, Shroom1, Idh1, Sigirr, Ormdl3,
Tom1

Down-regulated or lower (300):
Polg, Rab3ip, Ksr1, Ccdc43, Coxfa4l2, Dolk, Scrt2, Sclt1, Hecw1, Csnk2a2, Rims1, Dbp, Inhbb, Zfp354b, Wtap, Wrap53, Mlxip, Sv2b, Arhgef2, Snf8, Cbx8, Psmd9, Dmxl1, Gramd1b, Rbl2,
Bag5, Cog6, Rpa1, Fam163a, Ptcd3, Dexi, Farsa, Vps25, Adamts17, Pou4f1, Bicd2, Kazald1, Mtch2, Ostn, Tpcn1, Sae1, Amz1, Scrn3, Tcf19, Ncapd3, Yif1b, Ndufa3, Hoxd1, Necab3, Clgn,
Kcnma1, Cpeb1, Tfap2a, Galnt9, Zfp2, Dcaf6, Atp6v0a1, Kcnj3, Cep43, Drg2, Rbfa, AKR1C3, Eif1ax, Paqr9, Qtman, Mcm2, Kpna1, Abhd6, Cxxc5, Hexa, Septin5, Dapk3, Nuak2, Scnn1b, Tmem216,
Sec23a, Skic8, Cript, OR51T1, Cnst, Nox1, Eno1, Rnf166, Kcnk1, Inpp4a, Sh3pxd2a, Dnaaf10, Rwdd1, Slu7, Brsk2, Cds1, Tnks2, Farp1, Ythdc2, Tomm22, Parg, Nphp4, Hdac1, Eml1, Lrrfip1,
Rabep1, ZNF665, Mapk13, Ppfia1, Zfc3h1, Notch1, Txlna, Kyat3, Ptpn14, Atg16l1, Serf2, Tdrd9, St3gal6, Gspt1, Usp48, Lipf, Vax2, Anks1, Ntng2, Kif1c, Prcp, Tmem184c, Snap23, Erf, Siah2,
Sh3gl1, Pdhx, Cd164l2, Arl8b, Tigd5, Stard9, ZNF180, Dhx37, Tbl1xr1, Krt73, Nfic, Ucp3, Zfp407, Polr1c, Suds3, Gtf2e1, Bap1, Zswim7, Ssna1, Coro1b, CXORF65, Fbxw8, Mon1a, Mtpap, Plaa,
C4ORF50, Them4, Polr3a, Mix23, Rnf217, Rgs6, Ube3c, Vps13a, Krt77, Taf2, Pole4, Ddx49, Abcb8, Wwp1, Paip1, Tlx3, Gfod1, Tcf12, Patj, Nup133, Rpgrip1, Zmat3, Soat1, Sgpl1, Bbs1,
Rb1, Glt1d1, Arl6ip4, Tg, Foxk2, Rhou, St6galnac3, Rpp14, Plxdc1, Apbb2, Nploc4, Aard, Prdm15, Exoc8, Man2a1, Gtpbp1, Tmem170, Capn1, Foxi1, Ints6l, Igf1r, Ube2g1, Ttll7, Ccdc85b, Dync2i1,
Uba3, Irag2, Tbc1d12, Mucl3, Ica1, Rwdd4a, Rassf6, Nlrp4e, Eif2b3, Mylk3, Taf1b, Ptk7, Pgs1, Kpna2, Msl1, Nol10, Kpna4, Mrps34, Rbm41, Dkc1, Myb, Gbf1, Adcy1, Rhoj, Ap1g2,
Ccdc66, Rps6ka3, Mob2, Kctd3, Gpr158, SIAH1, Eef1akmt1, Hdhd3, Mthfsd, Zfp142, Golim4, Tdp2, Cpeb3, Pls1, Ddx21, Septin7, ZNF585A, Larp6, Katnb1, Hmgcl, Lamtor3, Cpd, Kcnq2, Gtf2h5, Glt8d2,
C15ORF59, Cdk5rap2, Nlrp10, Gnb5, Kcnj11, Dio2, Kcnn1, Gpr4, Eif4e2, Actl6a, Hdac9, Lemd3, Nek1, Stard10, Adcy9, Mbd1, Appl1, Zfp62, C11ORF87, Kif20a, Smc2, Hdac4, Ell2, Ncbp2, Has3,
Ptpn3, Lrig2, Polr2j, Ugcg, Timm10, Bin3, Tpx2, Uevld, Zkscan6, Stk3, Glrx5, Mllt6, Atg9a, Mark1, Elp4, Prrt3, Ugt1a6a, Med24, Trak1, Lypd5, Slc25a37, Kmt5a, Gucy1a2, Grb14, Ubxn8

Set: first (dorsal) preoptic domain
